Sensory denervation disorder
Homo sapiens, DisGeNET, all sources

UMLS: C0234213
Class: Sign or Symptom

Score below 0.1, mostly text-mined (29):
APOE, APP, CANX, CASP1, CASP3, CCK, CLU, NCAN, CTBP2, GAD1, HRES1, IFNG, IL1B, LCN2, LEP, MAPT, NFE2, PSMC5, SKP2, STAT1, TFRC, TGFB1, TLR4, CDK5R1, TPPP,
SHANK1, TMED9, CIP2A, CCDC8
